Organism: Escherichia coli K-12
Source: Gene Ontology annotations
Aspect: molecular function
Evidence codes: IBA biological aspect of ancestor; IDA direct assay

Genes annotated directly (1):
- ggt (glutathione hydrolase proenzyme): enables, IDA PMID:2877974; IBA

GO term: gamma-glutamyl-peptidase activity
Catalysis of the cleavage of a gamma-linked glutamate bond.
Identifier: GO:0034722
Parent terms: is a cysteine-type peptidase activity; is a omega peptidase activity
